Hemolysis
Homo sapiens, Harmonizome dataset HuGE Navigator Gene-Phenotype Associations

Set type: phenotype
Association: gene-phenotype associations by automated GWAS curation
Measurement: genetic association by text-mining

Genes (14):
VCAM1, G6PD, IL1B, CD36, HBB, ITPA, IFNL3, HBA1, IFNL4, NOS3, UGT1A1, NPRL3, SLC28A3, IL1RN
